Organism: Rattus norvegicus
Source: Gene Ontology annotations
Aspect: biological process
Evidence codes: IEA electronic annotation; IMP mutant phenotype; ISO sequence orthology

Genes annotated directly (1):
- Nt5e (5' nucleotidase, ecto): acts upstream of or within, ISO | involved in, IMP PMID:30269308; IEA

GO term: adenosine biosynthetic process
The chemical reactions and pathways resulting in the formation of adenosine, adenine riboside, a ribonucleoside found widely distributed in cells of every type as the free nucleoside and in combination in nucleic acids and various nucleoside coenzymes.
Identifier: GO:0046086
Synonyms: adenosine anabolism; adenosine biosynthesis; adenosine formation; adenosine synthesis
Parent terms: is a adenosine metabolic process; is a purine ribonucleoside biosynthetic process
